proteindeficient
Homo sapiens, Harmonizome dataset GeneRIF Biological Term Annotations

Set type: biological term
Association: gene-biological term associations from literature-supported statements describing functions of genes
Measurement: association by literature curation

Genes (11):
APP, BAK1, BCL2L1, BID, CDKN2A, FLCN, LDLR, MCL1, PARK7, PRKN, TP53
